Relations of Homo sapiens SRBD1 in curated interaction databases, through Pathway Commons

SRBD1 interacts with ABT1 (BioGRID) [PMID 33961781]; ANOS1 (BioGRID) [PMID 33961781]; APBA1 (BioGRID) [PMID 33961781]; APOBEC3C (BioGRID) [PMID 33961781]; ARHGAP22 (IntAct/BioGRID) [PMID 28514442, 33961781]; ARIH1 (IntAct/BioGRID) [PMID 28514442, 33961781]; CBX6 (BioGRID) [PMID 33961781]; CBX7 (IntAct/BioGRID) [PMID 21282530]; CCDC140 (BioGRID) [PMID 33961781]; CCDC59 (IntAct/BioGRID) [PMID 28514442, 33961781]; CCDC85A (BioGRID) [PMID 33961781]; CD6 (BioGRID) [PMID 33961781]; CDC34 (BioGRID) [PMID 29564676]; CENPA (BioGRID) [PMID 34079125]; CEP89 (IntAct/BioGRID) [PMID 26638075]; CFTR (IntAct) [PMID 36012204]; CIC (BioGRID) [PMID 29844126]; CIT (BioGRID) [PMID 31586073]; COIL (BioGRID) [PMID 34079125]; CROCC (IntAct/BioGRID) [PMID 28514442]; CROCCP2 (BioGRID) [PMID 33961781]; CSNK2A1 (BioGRID) [PMID 35271311]; DDA1 (BioGRID) [PMID 37689310]; DDRGK1 (BioGRID) [PMID 32807901]; EIF4ENIF1 (BioGRID) [PMID 34133714].
SRBD1 interacts with ELAVL1 (BioGRID) [PMID 19322201]; ESR1 (IntAct/BioGRID) [PMID 31527615]; FBXL17 (BioGRID) [PMID 31560077]; GAPDHS (BioGRID) [PMID 33961781]; GSK3A (IntAct/BioGRID) [PMID 28514442, 33961781]; H2AB2 (BioGRID) [PMID 33961781]; H2AB3 (BioGRID) [PMID 33961781]; H2AC11 (BioGRID) [PMID 33961781]; H2AC13 (BioGRID) [PMID 33961781]; H2AC15 (BioGRID) [PMID 33961781]; H2AC16 (BioGRID) [PMID 33961781]; H2AC17 (BioGRID) [PMID 33961781]; H2AZ1 (BioGRID) [PMID 35271311]; H2BC10 (IntAct/BioGRID) [PMID 25281560, 34079125]; H2BC21 (BioGRID) [PMID 35271311]; H2BC4 (IntAct/BioGRID) [PMID 25281560, 34079125]; H2BC6 (IntAct/BioGRID) [PMID 25281560, 34079125]; H2BC7 (IntAct/BioGRID) [PMID 25281560, 34079125]; H2BC8 (IntAct/BioGRID) [PMID 25281560, 34079125]; H3-3A (BioGRID) [PMID 36089195]; H3-3B (BioGRID) [PMID 36089195]; H3C1 (IntAct/BioGRID) [PMID 25281560, 36089195]; H3C10 (IntAct/BioGRID) [PMID 25281560, 36089195]; H3C11 (IntAct/BioGRID) [PMID 25281560, 36089195]; H3C12 (IntAct/BioGRID) [PMID 25281560, 36089195].
SRBD1 interacts with H3C2 (IntAct/BioGRID) [PMID 25281560, 36089195]; H3C3 (IntAct/BioGRID) [PMID 25281560, 36089195]; H3C4 (IntAct/BioGRID) [PMID 25281560, 36089195]; H3C6 (IntAct/BioGRID) [PMID 25281560, 36089195]; H3C7 (IntAct/BioGRID) [PMID 25281560, 36089195]; H3C8 (IntAct/BioGRID) [PMID 25281560, 36089195]; H4C1 (BioGRID) [PMID 30804502]; H4C11 (BioGRID) [PMID 30804502]; H4C12 (BioGRID) [PMID 30804502]; H4C13 (BioGRID) [PMID 30804502]; H4C14 (BioGRID) [PMID 30804502]; H4C15 (BioGRID) [PMID 30804502]; H4C16 (BioGRID) [PMID 30804502]; H4C2 (BioGRID) [PMID 30804502]; H4C3 (BioGRID) [PMID 30804502]; H4C4 (BioGRID) [PMID 30804502]; H4C5 (BioGRID) [PMID 30804502]; H4C6 (BioGRID) [PMID 30804502]; H4C8 (BioGRID) [PMID 30804502]; H4C9 (BioGRID) [PMID 30804502]; HECW2 (BioGRID) [PMID 24163370]; HNRNPU (IntAct/BioGRID) [PMID 26496610]; HSP90B1 (IntAct/BioGRID) [PMID 30021884]; IFI16 (BioGRID) [PMID 31665637]; IFNLR1 (BioGRID) [PMID 33961781].
SRBD1 interacts with JUN (IntAct) [PMID 25609649]; KPNA1 (BioGRID) [PMID 33961781]; LARP7 (BioGRID) [PMID 33961781]; LIN28A (IntAct) [PMID 34816099]; MAGEB2 (BioGRID) [PMID 33961781]; MECP2 (IntAct/BioGRID) [PMID 28514442, 33961781]; MRPS35 (BioGRID) [PMID 34133714]; MYC (BioGRID) [PMID 29467282, 36424410]; MYCN (BioGRID) [PMID 35013218]; MYL6 (BioGRID) [PMID 33961781]; NBEAL2 (IntAct) [PMID 29187380]; NTRK1 (BioGRID) [PMID 25921289]; NXF1 (BioGRID) [PMID 22658674]; PARP1 (BioGRID) [PMID 34079125, 35271311]; PLEKHA4 (BioGRID) [PMID 31091453]; POLR1C (BioGRID) [PMID 35271311]; PPP3CC (IntAct/BioGRID) [PMID 28514442, 33961781]; PPP3R1 (IntAct/BioGRID) [PMID 28514442, 33961781]; PRKCB (IntAct/BioGRID) [PMID 31980649]; PRMT1 (BioGRID) [PMID 34728620]; PRR3 (BioGRID) [PMID 33961781]; RC3H1 (BioGRID) [PMID 30209976]; RC3H2 (BioGRID) [PMID 30209976]; RCAN1 (IntAct/BioGRID) [PMID 28514442, 33961781]; RPA1 (BioGRID) [PMID 24332808].
SRBD1 interacts with RPA2 (BioGRID) [PMID 24332808]; RPA3 (BioGRID) [PMID 24332808]; RPL18A (IntAct/BioGRID) [PMID 28514442, 33961781]; RPL23AP32 (BioGRID) [PMID 33961781]; RPL26L1 (BioGRID) [PMID 33961781]; RPL27A (BioGRID) [PMID 33961781]; RPL28 (BioGRID) [PMID 33961781]; RPL4 (BioGRID) [PMID 33961781]; RPN1 (BioGRID) [PMID 34079125]; RPS13 (BioGRID) [PMID 33961781]; RPS16 (BioGRID) [PMID 33961781]; RPS3 (BioGRID) [PMID 33961781]; RRP8 (IntAct/BioGRID) [PMID 28514442, 33961781]; SART3 (IntAct/BioGRID) [PMID 19615732]; SCYL3 (BioGRID) [PMID 33961781]; SH2D3C (IntAct/BioGRID) [PMID 31980649]; SNRNP40 (BioGRID) [PMID 37689310]; SNRNP70 (BioGRID) [PMID 29802200]; SRSF6 (BioGRID) [PMID 33961781]; TAOK1 (BioGRID) [PMID 22939629]; TARDBP (BioGRID) [PMID 20020773]; TIPARP (BioGRID) [PMID 35439318]; TRIM44 (IntAct/BioGRID) [PMID 28514442, 33961781]; TRIM67 (BioGRID) [PMID 36215168]; UFL1 (BioGRID) [PMID 32807901].
SRBD1 interacts with USP45 (IntAct/BioGRID) [PMID 19615732]; WWP2 (BioGRID) [PMID 31048545]; ZBTB48 (IntAct/BioGRID) [PMID 28514442, 33961781]; ZC3HC1 (IntAct/BioGRID) [PMID 28514442, 33961781]; ZNF330 (BioGRID) [PMID 34079125]; ZNF467 (BioGRID) [PMID 33961781]; ZNF777 (BioGRID) [PMID 33961781]; ZRANB1 (BioGRID) [PMID 35944360].